# Fetal Development-L2-Pancreas-CCL19 CCL21 Positive Cells

Organism: Homo sapiens
Source: Enrichr library Azimuth 2023
Set type: marker genes of a cell type
Resource: https://azimuth.hubmapconsortium.org/

Genes (9):
- C1S (complement C1s)
- CCL21 (C-C motif chemokine ligand 21)
- CXCL12 (C-X-C motif chemokine ligand 12)
- CXCL13 (C-X-C motif chemokine ligand 13)
- FDCSP (follicular dendritic cell secreted protein)
- PRRX1 (paired related homeobox 1)
- PTGDS (prostaglandin D2 synthase)
- SLC22A3 (solute carrier family 22 member 3)
- TNFSF11 (TNF superfamily member 11)
